positive regulation of axonogenesis
Homo sapiens, Gene Ontology annotations

Any process that activates or increases the frequency, rate or extent of axonogenesis.

Identifier: GO:0050772
Synonyms: up regulation of axonogenesis; up-regulation of axonogenesis; upregulation of axonogenesis
Parent terms: is a positive regulation of cell projection organization; is a positive regulation of neurogenesis; is a regulation of axonogenesis
Regulates: positively regulates axonogenesis
Child terms with annotated genes: positive regulation of axon extension (37); positive regulation of collateral sprouting (4)
Aspect: biological process
Evidence codes: IBA biological aspect of ancestor; IDA direct assay; IEA electronic annotation; IMP mutant phenotype; ISS sequence or structural similarity; TAS traceable author statement

Genes annotated directly (8):
- AMIGO1 (adhesion molecule with Ig like domain 1): involved in, IEA; ISS PMID:12629050
- NRDC (nardilysin convertase): involved in, ISS
- NTRK2 (neurotrophic receptor tyrosine kinase 2): involved in, ISS
- ROBO1 (roundabout guidance receptor 1): involved in, IDA PMID:12504588; IEA
- ROBO2 (roundabout guidance receptor 2): involved in, IDA PMID:12504588; IEA
- SKIL (SKI like proto-oncogene): involved in, IMP PMID:16675394; IEA
- SLIT2 (slit guidance ligand 2): involved in, TAS PMID:10197527
- SLITRK1 (SLIT and NTRK like family member 1): involved in, IMP PMID:23990902

Genes annotated directly: involved in, IBA (8):
- CHODL (chondrolectin)
- MAP6 (microtubule associated protein 6)
- METRN (meteorin, glial cell differentiation regulator)
- PLXNB1 (plexin B1)
- PLXNB2 (plexin B2)
- PLXNB3 (plexin B3)
- PLXNC1 (plexin C1)
- PLXND1 (plexin D1)

Genes annotated directly: involved in, IEA (4):
SEMA4D ROBO3 TRAK1 SHOX2

Further genes annotated to more specific terms (40):
- ADCY10 (adenylate cyclase 10)
- ADNP (activity dependent neuroprotector homeobox)
- ANAPC2 (anaphase promoting complex subunit 2)
- BCL11A (BCL11 transcription factor A)
- BDNF (brain derived neurotrophic factor)
- BMPR2 (bone morphogenetic protein receptor type 2)
- CDH2 (cadherin 2)
- CDKL5 (cyclin dependent kinase like 5)
- CXCL12 (C-X-C motif chemokine ligand 12)
- DISC1 (DISC1 scaffold protein)
- DSCAM (DS cell adhesion molecule)
- EFNA5 (ephrin A5)
- GDI1 (GDP dissociation inhibitor 1)
- GOLGA4 (golgin A4)
- ISLR (immunoglobulin superfamily containing leucine rich repeat)
- ISLR2 (immunoglobulin superfamily containing leucine rich repeat 2)
- JUP (junction plakoglobin)
- L1CAM (L1 cell adhesion molecule)
- LIMK1 (LIM domain kinase 1)
- MACF1 (microtubule actin crosslinking factor 1)
- MAP1B (microtubule associated protein 1B)
- MAP3K13 (mitogen-activated protein kinase kinase kinase 13)
- MAPT (microtubule associated protein tau)
- MEGF8 (multiple EGF like domains 8)
- NRP1 (neuropilin 1)
- NTN1 (netrin 1)
- PAFAH1B1 (platelet activating factor acetylhydrolase 1b regulatory subunit 1)
- PAK1 (p21 (RAC1) activated kinase 1)
- POU4F2 (POU class 4 homeobox 2)
- RUFY3 (RUN and FYVE domain containing 3)
- SEMA5A (semaphorin 5A)
- SEMA7A (semaphorin 7A (JohnMiltonHagen blood group))
- SHTN1 (shootin 1)
- SMURF1 (SMAD specific E3 ubiquitin protein ligase 1)
- TRPC5 (transient receptor potential cation channel subfamily C member 5)
- TRPV2 (transient receptor potential cation channel subfamily V member 2)
- TWF2 (twinfilin actin binding protein 2)
- VEGFA (vascular endothelial growth factor A)
- VIM (vimentin)
- ZFYVE27 (zinc finger FYVE-type containing 27)
